Organism: Rattus norvegicus
Source: Alliance of Genome Resources disease annotations
Evidence codes: IEA electronic annotation

Associated genes (1):
- Knl1 (kinetochore scaffold 1): implicated via orthology, IEA based on KNL1 (Hsa)

Disease: primary autosomal recessive microcephaly 4
A primary autosomal recessive microcephaly that has material basis in homozygous or compound heterozygous mutation in the KNL1 gene on chromosome 15q15.
Identifier: DOID:0070291
Synonyms: CASC5 & KNL1-RELATED DISORDERS; MCPH4
Parent terms: is a autosomal recessive primary microcephaly
